Organism: Homo sapiens
Source: miEAA, miRPathDB Reactome mature

microRNAs (59):
hsa-let-7e-5p, hsa-miR-106a-5p, hsa-miR-106b-5p, hsa-miR-125a-5p, hsa-miR-125b-5p, hsa-miR-126-3p, hsa-miR-1276, hsa-miR-135a-5p, hsa-miR-138-5p, hsa-miR-143-3p, hsa-miR-148a-3p, hsa-miR-181b-5p, hsa-miR-184, hsa-miR-186-5p, hsa-miR-1915-5p, hsa-miR-193b-3p, hsa-miR-200a-3p, hsa-miR-200b-3p, hsa-miR-200c-5p, hsa-miR-208b-3p, hsa-miR-21-5p, hsa-miR-214-3p, hsa-miR-221-3p, hsa-miR-222-3p, hsa-miR-224-5p,
hsa-miR-23a-3p, hsa-miR-2861, hsa-miR-29a-3p, hsa-miR-301b-3p, hsa-miR-30a-5p, hsa-miR-324-5p, hsa-miR-331-3p, hsa-miR-33b-5p, hsa-miR-34a-5p, hsa-miR-3605-3p, hsa-miR-365a-3p, hsa-miR-376c-3p, hsa-miR-378a-3p, hsa-miR-423-3p, hsa-miR-429, hsa-miR-451a, hsa-miR-4724-5p, hsa-miR-4766-5p, hsa-miR-494-3p, hsa-miR-5003-5p, hsa-miR-550a-3p, hsa-miR-569, hsa-miR-5693, hsa-miR-615-3p, hsa-miR-622,
hsa-miR-629-5p, hsa-miR-651-3p, hsa-miR-653-5p, hsa-miR-6878-5p, hsa-miR-8057, hsa-miR-891b, hsa-miR-9-3p, hsa-miR-92a-1-5p, hsa-miR-92a-3p

microRNA set: Apoptosis
